# ATP6V1E1

Organism: Homo sapiens
Source: Harmonizome dataset Pathway Commons Protein-Protein Interactions
Set type: interacting protein
Association: protein-protein associations from low-throughput or high-throughput protein-protein interaction data
Measurement: association by data aggregation

ATPase, H+ transporting, lysosomal 31kDa, V1 subunit E1. This gene encodes a component of vacuolar ATPase (V-ATPase), a multisubunit enzyme that mediates acidification of eukaryotic intracellular organelles. V-ATPase dependent organelle acidification is necessary for such intracellular processes as protein sorting, zymogen activation, receptor-mediated endocytosis, and synaptic vesicle proton gradient generation. V-ATPase is composed of a cytosolic V1 domain and a transmembrane V0 domain. The V1 domain consists of three A, three B, and two G subunits, as well as a C, D, E, F, and H subunit. The V1 domain contains the ATP catalytic site. This gene encodes alternate transcriptional splice variants, encoding different V1 domain E subunit isoforms. Pseudogenes for this gene have been found in the genome. [provided by RefSeq, Jul 2008] (NCBI Entrez Gene Database, 529)

Genes (824):
CHD3, CHMP5, CPNE1, STEAP3, PMF1, RAB1B, SNX17, FLNB, USP9X, URGCP, STK38, BLOC1S4, MX1, APP, ELMO3, MOSPD2, DOP1B, VPS4B, SH3GLB2, TGFBRAP1, MCM2, PTPN6, ARL2, RAP2B, PKP4,
CADPS2, RPS6KA3, AP1S1, CPLX1, PRKAA1, SEPTIN14, BCAP29, VPS33A, EXPH5, MAPRE1, DNM2, ABI1, SCAMP1, FERMT1, SAR1A, IFRD1, CLTA, HOOK2, ADRM1, RCC2, ANKRD11, RAB5A, RAB19, TMOD3, MAP2K4,
CSE1L, GBA1, RINT1, GOLIM4, SCAMP3, HOOK1, WASHC4, HCFC1, MAP1S, APEX1, NAAA, KIFC1, HAX1, LYN, SEPTIN7, RSF1, EIF2D, NUP50, SNX7, BCAP31, SPC25, SRSF3, VAV2, MTOR, STAM,
TUBGCP2, SLC25A33, VPS26A, GNA11, LRBA, STAT6, EXOC5, ERBB3, XPNPEP1, EIF2B4, WDFY1, DOCK6, RAB6A, EHD4, PGAM5, CDC5L, SHD, AGK, TBC1D15, STAT1, RAB13, RAC1, STX3, CDC42SE2, ANKFY1,
MYL6, TAOK3, EXOC1, TXLNA, RHOT2, EXOC7, MON2, PTK2B, AKT1S1, PLAA, SNAPIN, ARAP3, DYNC1I2, STIP1, XPO1, PPP2R1A, NSMCE3, PLA2G4A, VPS33B, VPS29, SH3GL2, SSBP1, RB1, CALM1, COPG1,
RIN1, PKN2, VAMP8, PLCB3, PDS5A, PLEKHA2, KIF2A, STAT5A, STX4, DIAPH1, PDS5B, ANXA6, SOS1, RAB5B, VPS39, ATG7, MSN, ATP6V0E1, IST1, SRP72, MYO3B, ARL5A, GNAI1, ERBIN, BAZ1B,
MAPK13, KPNB1, CDC42, ARHGAP18, VTI1A, SLC35F6, CLN5, PRKAR2A, STX12, MAPKAPK2, YKT6, IPCEF1, CHD4, DYNC1LI2, BAIAP2, SIGMAR1, DYNLL1, TJP2, FTH1, RIC8A, PPM1B, RAB14, CASK, SCAMP2, PTP4A1,
WASHC2A, ARFGEF1, ZFR, RAB3GAP2, SH2D3A, RAP1GDS1, FGD3, KLC1, NCSTN, GNAI2, RIMS1, TJP1, RANBP1, MYO7B, ALDOA, KIF4A, PPM1A, EPB41, CLPB, PITPNA, STX18, MAP2K2, TOM1, TMEM192, WASL,
VPS28, PKM, EIF2B5, DNAJC13, BLOC1S5, MYO1B, UNC93B1, RAB7A, ATP6V1A, CNPY3, PIK3R1, IQGAP3, WLS, ECSIT, SNX2, ATP6V0D1, KNTC1, SERPINA3, ARCN1, CLASP2, CDK5, ERLIN2, MAPK8, HSPA1B, PITPNM1,
DGKQ, SNX5, COPB1, RAB11B, PCNA, NEK9, YBX1, VAPB, SNX27, VPS25, ATG3, BNIP1, CHMP3, ULK3, RALB, DNAJC5, TLN2, AP3M1, USO1, SNX12, ANAPC7, RAN, TNK1, PLEKHF2, COG3,
SEPTIN8, CDIPT, KHDRBS1, LRCH4, CDK11A, WDFY3, ITPK1, SPTBN1, PDCD6, APPL2, PPP2R2A, BAZ1A, RAB43, PLA2G4B, HNF4A, STK39, THY1, SDF4, DGKK, CHEK1, RDX, STX16, AP3B1, XPOT, ASPSCR1,
MOB1B, GIGYF2, ABCC2, BLOC1S6, PPP1R9B, RALA, SART3, RAB21, SNTB2, MAPK1, CIB1, TEC, STAT5B, ANXA1, UBQLN1, EXOC6, ATP6V1H, MAP2K3, COG4, PPL, PLEKHH1, PRKAB1, SEC61B, RANGAP1, KLC4,
GPRC5A, RABL2A, GRTP1, LDHA, SNX3, ARL8B, PPT1, ACTN1, STX8, RABL6, EIF2B1, ILK, MYL6B, IQGAP1, ERGIC2, ARL1, PPP2CA, ATP6V1B2, SKP1, DNM1L, TNFAIP8, SHB, RAB10, NHERF1, EXOC3,
CSNK1A1, ATP6V1G1, FNBP1L, SCFD1, SNF8, CHMP1A, RAB20, EGFR, TP53BP2, AP3D1, EPHA2, SEC61A1, USE1, REPS1, SNX1, DCTN3, TKFC, ERGIC1, PPP1R7, AP3S1, RHOF, MVP, PCYOX1, EHD1, LEMD3,
ERLIN1, UBE2O, OSBP, TAP2, TBC1D1, HLA-C, STXBP2, MAPK8IP3, AP1M2, S100A10, RBX1, MVB12A, ATM, RAB33B, SEC61G, GNB1, GGH, UBQLN2, FNTA, ANXA11, PIK3C2B, RAB9A, MCC, ANXA9, ABR,
SFT2D3, SLC30A9, YIF1A, RUFY1, CKAP5, WASF2, LGR5, PPP4R3A, MYOF, VPS35, PRKDC, SH3GLB1, RAB18, ARFGEF2, CACYBP, SEPTIN9, CALR, CNN2, PSAP, ATP6V0C, BANF1, CHMP2A, TYMS, HIP1R, CTNND1,
ANXA2, PPP1CB, NCAPG, MAD2L1, TBC1D9B, VPS11, CTSD, KIF11, PIN1, STX17, STARD7, TRAPPC5, ATP6V1B1, PLEKHA5, XPO7, MITD1, VSNL1, STOM, SMC2, VPS51, JAK1, LAMP2, FLOT1, RRAS2, RAB5C,
ARHGDIB, RAC2, KIF20B, ARL8A, SGK3, NEDD1, PRAF2, RAB17, MAPK7, SLC30A5, PLEK2, NIBAN2, ACAP2, PITPNB, RSU1, NAPG, RIF1, RAP1A, CLTC, WNK1, EXOC2, NRAS, PTPN9, PRKAG1, VTA1,
VAPA, RABAC1, EXOC4, CAPZA2, DIDO1, PIK3R4, OXSR1, RAB35, CHMP6, IPO5, SNPH, NAGLU, AP2A2, SNX4, PLBD1, RAB8A, CSK, TPX2, GOLGA7, FGD4, RAPGEF4, VPS16, STX5, NAPA, STX7,
GRIPAP1, CDK1, SEL1L, TMEM43, PPP2R1B, DOCK1, PDCD10, TMED1, GOLT1B, TAP1, TRRAP, RPS6KA4, GADD45GIP1, ASAH1, COPE, CASP10, HGS, EXOC8, SNX13, CD9, FCSK, RAB23, SRP68, LIN7C, MYO6,
GNAI3, TTC19, STARD5, NEU1, VPS37B, BCCIP, GDI2, MESD, EPS8L3, CD55, OSBPL11, SMAD4, IRF9, DUSP3, ARFRP1, LASP1, CUX1, CPNE3, RAB3GAP1, BLOC1S2, MYH14, ZFPL1, ARAP1, RACGAP1, CLCN7,
DTNBP1, ARF1, GSK3B, FRMPD3, KIF5B, CISD2, VIPAS39, C11ORF48, ZNF827, SUGP1, MAPK14, TELO2, STOML2, EPHB2, ILKAP, RAB22A, ATP6V1D, SEC31A, PHB1, TRIM24, SCP2, RTN3, KLC2, HTT, TRIM28,
CAPZA1, PDZD8, TSC1, XPO4, ALDOC, GTPBP1, TM9SF1, VAMP3, PPP5C, COPZ1, BLOC1S1, NKIRAS2, GOPC, GNAQ, MYH9, ATG5, BET1, RHEB, FIG4, GNAS, VAC14, LANCL1, ANXA3, MARK2, ARHGEF10L,
ARHGAP17, LRP10, LGALS4, ATP6V1C1, NUDC, ARL6IP1, XPO5, ANXA4, VASP, CD63, ACTN4, SCYL1, SCFD2, EPS8L2, TNPO1, VRK1, ATP6V0A1, OSBPL8, ARHGAP1, RAB25, UBC, STXBP3, WASHC5, RAB15, GPA33,
SMC1A, RIGI, LMO7, ERGIC3, RAB11A, RACK1, ALDOB, TBC1D10B, ANP32B, TRAPPC3, CDC42BPB, DEDD, SELENBP1, TSG101, DYNC1LI1, COMMD3, TFRC, CHP1, CD46, PLEKHG3, ARAF, STARD10, SEPTIN2, BIN1, AP2A1,
RAB1A, STAG1, USP8, PLS1, VTI1B, ARF6, RHOA, PSEN1, AP1G1, SEC22B, CDC23, SNX8, ACTG1, SMC4, AXIN1, SNAP29, TXLNG, MYO1D, UBXN1, STAMBPL1, NF1, PICK1, TTI1, KIF1A, RPS6KA5,
TBC1D4, S100A11, MAPKAPK3, YES1, USH1C, RHOT1, PHLDA3, VPS52, LAMTOR3, SETD3, VPS4A, SEC23A, GLYR1, CAB39, FLII, TACSTD2, ZFYVE1, AIDA, GOLPH3, AHNAK, HAUS3, SEPTIN11, SRP14, PACSIN2, CHMP2B,
PLEC, GAA, PHB2, OSBPL3, NRBP1, TCIRG1, LDHB, EZR, SPECC1L, AP2M1, CDK4, ZW10, TRAPPC4, VAMP7, MAPK3, PDCD4, EPB41L2, WASH2P, RMND1, GOSR1, SPTAN1, ZWILCH, XRCC6, ANXA7, CAND1,
RRAS, CHMP1B, SNX6, RABEP1, TMED10, GAPVD1, SMAD2, PLEKHA1, DYNC1H1, ARHGEF1, NEK6, SWAP70, GRB2, LAMP1, SFT2D2, PHGDH, PPP1CA, CDC42BPG, COPB2, CANX, SYNE2, CTNNB1, GALC, ZWINT, SET,
FLNC, DST, SFXN1, DNMBP, RPS6KA1, RASL11A, LAMTOR1, SYK, ANXA5, ATR, ROCK1, SNX15, TLN1, ATP6V1G2, ARF4, LGMN, VPS45, PLEKHA7, COG5, EPB41L5, HLA-B, HAUS1, VPS36, DOCK5, ALYREF,
ARHGEF2, AP2B1, CSNK2A2, ARL15, EIF2B3, ARHGAP8, DCTN2, SMC3, RAB2A, EIF2B2, GBF1, SCAMP4, NSF, SCO2, TRAF6, GOSR2, FLNA, CFL1, ATP6V1F, PCTP, TPM3, ATP6V1C2, TAOK1, PDCD6IP, UHRF1,
ARHGAP35, ENO1, CTSA, PHLDA2, PLIN3, CYFIP1, NF2, ACOT11, DYNLRB1, IQGAP2, GOLPH3L, RANBP17, PTK2, PTPN1, PPIF, OSBPL10, SNX14, ARHGEF26, SH3BP1, PRKCD, TBC1D17, SNAP23, RABL3, HIP1, ACSF2,
EPS8, CHMP4B, UCHL3, RHOG, LSG1, PICALM, SYNJ2BP, GM2A, SAMHD1, CCND1, ACTB, TAGLN2, VPS18, CCDC50, STAT3, SACM1L, COMMD5, GAPDH, SNX9, ADAM10, SCARB2, CENPV, CSNK1D, SEPTIN10

Link: http://www.ncbi.nlm.nih.gov/gene/529
